Organism: Homo sapiens
Source: Blood transcription modules (Li and others, 2014)

Genes (17):
NDUFS8, UQCRH, NDUFS7, NDUFB2, ATP5PO, UQCRQ, NDUFC2, NDUFB6, ATP5ME, ATP5MF, NDUFA11, COXFA4, NDUFA6, NDUFA2, ATP5F1D, NDUFS4, NDUFA3

Module: respiratory electron transport chain (mitochondrion) (M238)
